Transcription factor: ZNF711 (ZFX family zinc finger ZNF711)
Species: Homo sapiens
Database: ChEA3 tissue library, brain
Content: genes co-expressed with the factor in samples of this tissue

Co-expressed genes (300):
RP11-325K19.2, MBOAT2, GPR55, EFCAB7, RP11-822E23.6, RPL7P4, TTC21A, CENPE, GAPDHP62, GNRH1, RP11-144O23.22, UHRF2P1, TVP23CP1, TSC22D2, SPINK4, AC003989.3, CD46, FBXL3, RP11-511I11.2, GPCPD1, NUSAP1, NCKAP1L, LDHAL6CP, RP11-123K3.4, OR8B9P,
RECQL, AC078899.4, RP11-460G11.2, PTP4A1P3, AP002962.1, TULP2, CD300LB, ARID1B, CNGB1, L3HYPDH, SLED1, SMAD5, MB21D2, TMEM182, SRSF6, FASTKD1, MYBL1, HTN1, ACSM2A, ANKRD28, BRAFP1, VDAC1P9, PLEKHA8, CCDC82, KRT18P36,
CTC-428G20.1, MED15P6, SPATA6L, LECT2, TCERG1, SLC71A1, STMN1, TECRL, AL365202.1, KIF23, DELEC1, G2E3, SNX13, CIP2A, CFAP69, KPNA4, ZNF124, WNK3, RIMKLB, ZNF292, ACSM2B, KRT84, PARP15, ARHGAP15, ZNF547,
GCSAML, RP11-526A4.1, H3-3B, AC254944.1, FBXO11, RP11-153M7.3, ADGB, APOL4, RNF212, ARHGAP11B, FAM117B, TCF4, RP11-484L7.2, RP11-749H20.3, UPP2, POGZ, AKR1B15, GALR1, CLSPN, KCNE4, RGSL1, SMG1P4, NAIP, TRAPPC3L, CCNA1,
RP5-1000K24.2, MYO3A, GAREM2, HTN3, AC006077.4, SULT1C4, TOP2B, ZNF675, FABP2, PAPSS1, CLLU1, RP11-369K16.1, NKPD1, ZNF410, CYSLTR1, RDH16, CORIN, ABO, ETNK1, SACM1L, RP4-635E18.9, ADH4, RP11-467J12.2, ZNF117, NEK1,
NLGN4X, MED14, ZSCAN30, PHIP, CCND2, RP1-76C18.1, LCORL, REV3L, ASTN2, MAP4K5, CTB-14A14.2, THAP12P9, WSB1, TMX3, CHD9, CLEC17A, MPPED2, INPP5B, LINS1, HEATR4, TEX35, HRH4, TCF23, GNG5B, ANKRD50,
ZMAT1, SLC25A36, GADL1, ARRDC3, NDC80, SLFN12L, REXO1L1P, SHPRH, KDM7A, NFIB, TAS2R63P, DPYSL2, DENND2C, TIMCCP1, RP11-453N18.1, KLHL28, PKHD1, NXNL2, ALPK1, ACKR5, RP11-386I23.1, ZNF532, EYS, TIGD1, UGT2A1,
ANKRD20A19P, NBEAL1, PATE4, PJVK, SLC44A5, CALCOCO2, NFYA, EPPIN, TCF12, SOX4, ZNF644, NOX5, FAM171B, MIA2, ANKRD36C, NCOA3, TOB1, TBC1D31, NIPBL, CSNK1A1, ZNF518A, LINC02898, MARCKS, PPP2R5E, GSG1,
LCLAT1, ALG10B, AVL9, MAP1B, IMPG2, RBM22P1, DHX36, ATAD2B, PINLYP, HSPBAP1, POTEC, CACUL1, FOXG1, IGFL2, ANKRD10, WTAP, THUMPD1, FNBP1L, TBL1XR1, COLEC11, SLC5A1, TUBA1A, PAPOLA, NUTM2G, NFIA,
UGT1A1, PTBP2, CC2D2B, KCNA7, PPIP5K2, ZBTB10, MAPK1IP1L, KRT17P5, LILRA6, BNIP3L, LRRC49, TIA1, NPIPA5, ASB4, MCOLN3, SRSF3, TOGARAM2, ZNF286B, LONRF1, PTEN, UBR5, DCC, GNAI3, PCDHA4, AP000304.12,
PABPC1P11, BAZ2B, ZC3H11D, FCRL5, CLK1, OPHN1, AGO1, N4BP2L2, ZNF440, MIER1, KDM5B, NREP, NUP155, ASZ1, ZNF638, GOLGA6L10, GSTA4, ACTR6, GPATCH2L, PGAP1, RND3, MTO1, TBC1D32, UHRF2, AC008565.1,
HNF4A, RAP2C, OGA, RP11-490K7.4, KLHL14, ZNF286A, UBA6, PDE6A, FAM186A, SLC22A16, MORF4L1, ZNF480, NPY6RP, LSM5, MARCHF6, ZMYM2, AC008072.1, CTD-2026D20.3, TTC3, CTD-2554C21.2, ADAT2, GPBP1, KLF8, UBE2W, NDE1P2
